Organism: Mus musculus
Source: Gene Ontology annotations
Aspect: molecular function
Evidence codes: IEA electronic annotation; ISO sequence orthology; ISS sequence or structural similarity

Genes annotated directly (1):
- Gpr158: enables, ISS; IEA; ISO

GO term: G protein-coupled glycine receptor activity
Combining with glycine and transmitting the signal across the membrane by changing the activity of intracellular G protein signaling.
Identifier: GO:0160079
Synonyms: metabotropic glycine receptor activity; mGlyR
Parent terms: is a G protein-coupled neurotransmitter receptor activity
